Organism: Danio rerio
Source: Alliance of Genome Resources disease annotations
Evidence codes: IEA electronic annotation

Associated genes (1):
- p2ry12 (purinergic receptor P2Y12): implicated via orthology, IEA based on P2RY12 (Hsa), P2ry12 (Mmu)

Disease: platelet-type bleeding disorder 8
A blood platelet disease characterized by mild to moderate mucocutaneous bleeding and absence of adenosine phosphate induced platelet aggregation that has material basis in homozygous or compound heterozygous mutation in the P2RY12 gene on chromosome 3q.
Identifier: DOID:0060692
Synonyms: ADP platelet receptor P2Y12 defect; BDPLT8; bleeding disorder due to P2RY12 defect; bleeding disorder, P2RY12; bleeding disorder, P2RY12-related; IMPAIRED ADP-INDUCED PLATELET AGGREGATION
Parent terms: is a autosomal recessive disease; is a blood platelet disease; is a Inherited Blood Coagulation Disease; is a Hemorrhage
